# TG(20:0/20:4(8Z,11Z,14Z,17Z)/22:0)

Organism: Homo sapiens
Source: Harmonizome dataset HMDB Metabolites of Enzymes
Set type: metabolite
Association: protein-metabolite associations by manual literature curation
Measurement: association by literature curation

Genes (34):
- PLB1 (phospholipase B1)
- MGLL (monoglyceride lipase)
- P4HB (prolyl 4-hydroxylase subunit beta)
- APOE (apolipoprotein E)
- CETP (cholesteryl ester transfer protein)
- LIPA (lipase A, lysosomal acid type)
- PNLIP (pancreatic lipase)
- MOGAT3 (monoacylglycerol O-acyltransferase 3)
- CPT1A (carnitine palmitoyltransferase 1A)
- PNLIPRP1 (pancreatic lipase related protein 1)
- PNLIPRP2 (pancreatic lipase related protein 2 (gene/pseudogene))
- LIPF (lipase F, gastric type)
- CES1 (carboxylesterase 1)
- MOGAT2 (monoacylglycerol O-acyltransferase 2)
- SLC27A1 (solute carrier family 27 member 1)
- CEL (carboxyl ester lipase)
- MTTP (microsomal triglyceride transfer protein)
- CD36 (CD36 molecule (CD36 blood group))
- APOA5 (apolipoprotein A5)
- PNPLA4 (patatin like domain 4, phospholipase and triacylglycerol lipase)
- LIPC (lipase C, hepatic type)
- APOC3 (apolipoprotein C3)
- APOA1 (apolipoprotein A1)
- LIPG (lipase G, endothelial type)
- PNPLA3 (patatin like domain 3, 1-acylglycerol-3-phosphate O-acyltransferase)
- DGAT2 (diacylglycerol O-acyltransferase 2)
- DGAT1 (diacylglycerol O-acyltransferase 1)
- APOA4 (apolipoprotein A4)
- LIPE (lipase E, hormone sensitive type)
- CPT1B (carnitine palmitoyltransferase 1B)
- APOB (apolipoprotein B)
- CPT2 (carnitine palmitoyltransferase 2)
- LPL (lipoprotein lipase)
- MOGAT1 (monoacylglycerol O-acyltransferase 1)

Link: http://www.hmdb.ca/metabolites/HMDB46128
